Organism: Xenopus tropicalis
Source: Alliance of Genome Resources disease annotations
Evidence codes: IEA electronic annotation

Associated genes (1):
- elovl4 (ELOVL fatty acid elongase 4): implicated via orthology, IEA based on ELOVL4 (Hsa)

Disease: Stargardt disease 3
A stargardt disease that is characterized by macular pigmentary changes and yellow flecks and macular retinal pigment epithelium defects and has material basis in heterozygous mutation in the ELOVL4 gene on chromosome 6q14.
Identifier: DOID:0061238
Synonyms: Macular dystrophy, autosomal dominant, chromosome 6-linked,; Macular dystrophy with flecks, type 3; Stargardt-Like Macular Dystrophy, Autosomal Dominant; STGD3
Parent terms: is a Stargardt disease
